Organism: Homo sapiens
Source: miEAA, miRPathDB GO Biological process mature

microRNAs (2):
hsa-miR-193b-3p, hsa-let-7e-5p

microRNA set: telomere maintenance via semi-conservative replication
